Organism: Rattus norvegicus
Source: Alliance of Genome Resources disease annotations
Evidence codes: IEA electronic annotation

Associated genes (1):
- Gatm (glycine amidinotransferase): implicated via orthology, IEA based on GATM (Hsa)

Disease: AGAT deficiency
An amino acid metabolic disorder that has material basis in a mutation in the GATM gene resulting in deficiency of arginine:glycine amidinotransferase which then limits creatine synthesis.
Identifier: DOID:0050712
Synonyms: arginine:glycine amidinotransferase deficiency; CCDS3; cerebral creatine deficiency syndrome 3; creatine deficiency syndrome due to AGAT deficiency; GATM deficiency; L-Arginine:Glycine Aminidotransferase Deficiency
Parent terms: is a autosomal recessive disease; is a cerebral creatine deficiency syndrome; is a intellectual disability; is a Developmental Disabilities; is a speech disorder
